# positive regulation of MAP kinase activity (GO:0043406)

Organism: Danio rerio
Source: FishEnrichr library GO Biological Process 2018
Set type: genes annotated to a Gene Ontology biological process

Genes (40):
paqr7b si:ch211-1i11 pdgfc map3k5 gadd45ga pdgfbb map2k7 map3k15 gadd45bb pdgfd map2k5 pdgfba map2k4b gadd45ab map2k2a taok3a prok2 taok2b pdgfaa sash1b taok2a pik3r5 prok1 map2k2b tgfa
pik3r6b gadd45gb raf1a smarca4a map2k1 pdgfab taok1b map2k6 fgfr1a map3k7 sash1a taok1a map2k4a gadd45ba gadd45aa
